Organism: Homo sapiens
Source: miEAA, miRWalk GO mature

microRNAs (20):
hsa-miR-92a-3p, hsa-miR-193b-3p, hsa-miR-204-5p, hsa-miR-615-3p, hsa-miR-1236-3p, hsa-miR-124-3p, hsa-miR-940, hsa-miR-335-5p, hsa-miR-324-5p, hsa-miR-652-3p, hsa-miR-877-5p, hsa-miR-149-5p, hsa-miR-24-3p, hsa-miR-378a-3p, hsa-miR-320a-3p, hsa-let-7f-5p, hsa-miR-106b-3p, hsa-miR-15a-5p, hsa-miR-155-5p, hsa-miR-375-3p

microRNA set: GO0050880 regulation of blood vessel size
